# CTCF_retinal pigment epithelial cell_hg19_1

Organism: Homo sapiens
Source: Harmonizome dataset ENCODE Transcription Factor Binding Site Profiles
Set type: transcription factor binding site profile
Association: gene-transcription factor binding site profile associations by binding of transcription factor near transcription start site of gene in cell line
Measurement: transcription factor DNA-binding by ChIP-seq

Genes (2164):
A2ML1 AAA1 AAAS AADAT AAMDC AAMP AANAT AARS2 AARSD1 AASDHPPT AASS AATF ABCA1 ABCA15P ABCA17P ABCA2 ABCA3 ABCA4 ABCA7 ABCB10 ABCB6 ABCB7 ABCB8 ABCC1 ABCC10
ABCC4 ABCC5 ABCD1 ABCD2 ABCD4 ABCE1 ABHD13 ABHD14A ABHD14A-ACY1 ABHD14B ABHD15 ABHD17C ABHD18 ABHD3 ABHD4 ABHD5 ABHD8 ABI1 ABLIM3 ABR ABT1 ABTB2 ABTB3 ACAA1 ACAD10
ACAD11 ACAD8 ACADVL ACAP2 ACAP3 ACAT1 ACBD3 ACBD4 ACBD5 ACBD6 ACBD7 ACCS ACER2 ACER3 ACHE ACIN1 ACKR1 ACKR3 ACOT11 ACOT12 ACOT13 ACOT2 ACOT7 ACOX1 ACP2
ACP6 ACRV1 ACSF2 ACSL1 ACSL3 ACSM1 ACSS2 ACTA2 ACTB ACTC1 ACTL10 ACTL6A ACTL8 ACTN1 ACTR1A ACTR1B ACTR3 ACTR3B ACTR6 ACTR8 ACTRT3 ACVR1 ACVR1C ACVR2A ACY1
ACYP2 ADAM11 ADAM12 ADAM15 ADAM17 ADAM23 ADAM32 ADAM9 ADAMTS1 ADAMTS10 ADAMTS12 ADAMTS14 ADAMTS15 ADAMTS16 ADAMTS17 ADAMTS19 ADAMTS2 ADAMTS20 ADAMTS3 ADAMTS4 ADAMTS5 ADAMTS7 ADAMTS8 ADAMTS9 ADAMTS9-AS2
ADAMTSL2 ADAMTSL3 ADAMTSL4 ADAMTSL5 ADAP2 ADCK1 ADCK5 ADCY1 ADCY4 ADCY5 ADCYAP1 ADD2 ADGRA2 ADGRA3 ADGRB2 ADGRB3 ADGRG2 ADGRG3 ADGRL2 ADIRF ADISSP ADK ADM ADM5 ADNP
ADORA1 ADORA2B ADPGK ADPRM ADPRS ADRA1B ADRA1D ADRA2A ADRA2B ADRA2C ADRB2 ADRB3 ADRM1 ADSL ADSS1 ADSS2 AEBP1 AFAP1L2 AFF1 AFG3L2 AFMID AFP AFTPH AGA AGAP1
AGAP11 AGAP2 AGAP3 AGBL1 AGBL3 AGBL5 AGFG1 AGMAT AGO1 AGO2 AGPAT2 AGPAT5 AGRN AGT AGTPBP1 AGTRAP AHCY AHCYL1 AHNAK AHSA1 AHSG AIF1L AIG1 AIMP2 AIP
AIPL1 AIRIM AJAP1 AJM1 AJUBA AK3 AK9 AKAP1 AKAP12 AKAP5 AKAP8 AKAP8L AKIRIN2 AKR1A1 AKR1B1 AKR1B15 AKR1C2 AKT1 ALAD ALAS1 ALCAM ALDH16A1 ALDH1A2 ALDH1B1 ALDH3A2
ALDH3B1 ALDH5A1 ALDH7A1 ALDH9A1 ALG10 ALG10B ALG11 ALG13 ALG1L1P ALG2 ALG3 ALG5 ALG6 ALG8 ALG9 ALK ALKBH1 ALKBH2 ALKBH4 ALKBH5 ALKBH8 ALMS1 ALOX12P2 ALOXE3 ALPK3
ALPL ALS2 ALS2CL AMDHD1 AMDHD2 AMER1 AMFR AMIGO2 AMIGO3 AMMECR1L AMN1 AMOTL1 AMPD3 AMPH AMT AMZ1 ANAPC1 ANAPC10 ANAPC15 ANAPC2 ANAPC7 ANGEL1 ANGPT1 ANGPT2 ANGPTL2
ANGPTL4 ANGPTL5 ANK2 ANK3 ANKAR ANKH ANKIB1 ANKK1 ANKLE1 ANKLE2 ANKMY1 ANKRD10 ANKRD11 ANKRD13B ANKRD13D ANKRD17 ANKRD18A ANKRD18B ANKRD18DP ANKRD19P ANKRD2 ANKRD20A2P ANKRD20A3P ANKRD20A4P ANKRD20A5P
ANKRD30BL ANKRD31 ANKRD34A ANKRD36 ANKRD36B ANKRD39 ANKRD42 ANKRD45 ANKRD46 ANKRD50 ANKRD52 ANKRD53 ANKRD6 ANKRD63 ANKRD9 ANKS6 ANO3 ANO5 ANO6 ANO9 ANP32B ANP32E ANTXR1 ANXA11 ANXA2P2
ANXA2R ANXA3 ANXA4 ANXA5 ANXA6 ANXA7 AOC2 AOX1 AP1AR AP1G2 AP1S2 AP1S3 AP2A2 AP2M1 AP3B1 AP3M1 AP3M2 AP3S1 AP4B1 AP4E1 AP5M1 AP5S1 APAF1 APBA1 APBA2
APBA3 APBB1 APBB2 APC APEH API5 APLF APLN APLP2 APMAP APOA1 APOA5 APOB APOBEC1 APOBEC3B APOBEC3C APOE APOL2 APOL4 APOL5 APOM APOO APP APRT AQP1
AQP11 AQP3 AQP6 AQP7 AQR ARAF ARAP1 ARAP2 ARF1 ARF3 ARF4 ARF5 ARFGAP2 ARFIP1 ARFRP1 ARG2 ARHGAP10 ARHGAP11B ARHGAP12 ARHGAP19 ARHGAP19-SLIT1 ARHGAP20 ARHGAP21 ARHGAP22 ARHGAP24
ARHGAP26 ARHGAP27 ARHGAP29 ARHGAP4 ARHGAP40 ARHGAP42 ARHGAP5 ARHGAP5-AS1 ARHGDIA ARHGEF1 ARHGEF12 ARHGEF16 ARHGEF17 ARHGEF2 ARHGEF3 ARHGEF39 ARHGEF40 ARID1B ARID2 ARID4B ARID5A ARID5B ARIH1 ARIH2 ARIH2OS
ARK2N ARL15 ARL2 ARL2-SNX15 ARL3 ARL4A ARL5C ARL6 ARL6IP1 ARL6IP6 ARL8B ARMC12 ARMC5 ARMC6 ARMCX5 ARMCX5-GPRASP2 ARMCX6 ARMH1 ARPC1A ARPC3 ARPC5 ARPC5L ARPP19 ARRB1 ARRB2
ARRDC3 ARSA ARSB ARSI ARSJ ARSK ART4 ARTN ARV1 ASAH1 ASAP1 ASAP1-IT1 ASAP2 ASB13 ASB16 ASB3 ASB6 ASB7 ASB8 ASB9P1 ASF1A ASF1B ASGR1 ASIC1 ASL
ASNS ASNSD1 ASPHD1 ASTL ASTN2 ATAD1 ATAD2 ATAD2B ATAD3A ATCAY ATF1 ATF4 ATF7IP ATG101 ATG12 ATG13 ATG16L1 ATG16L2 ATG2A ATG3 ATG4C ATL1 ATL2 ATL3 ATM
ATMIN ATN1 ATOH7 ATOH8 ATOX1 ATP10D ATP11A ATP11B ATP1A1 ATP1B1 ATP1B3 ATP2A2 ATP2B2 ATP2B4 ATP5F1D ATP5F1E ATP5MC1 ATP5MC2 ATP5MC3 ATP5ME ATP5MG ATP5MJ ATP5PB ATP5PF ATP5PO
ATP6AP1 ATP6V0A1 ATP6V0A4 ATP6V0B ATP6V0C ATP6V0CP3 ATP6V0D1 ATP6V0E1 ATP6V0E2 ATP6V1A ATP6V1C1 ATP6V1C2 ATP6V1D ATP6V1F ATP6V1G1 ATP6V1G2 ATP6V1H ATP7A ATP7B ATP8A1 ATP8B2 ATP8B3 ATP8B5P ATP9A ATPAF2
ATRNL1 ATXN1 ATXN2L ATXN3 ATXN7L1 ATXN7L2 ATXN7L3 ATXN7L3B AUP1 AURKAIP1 AVIL AVPI1 AVPR1A AXDND1 AXIN1 AXIN2 AZGP1P1 AZI2 AZIN1 B2M B3GALNT2 B3GALT4 B3GALT6 B3GAT2 B3GLCT
B3GNT2 B3GNT7 B3GNT8 B3GNT9 B4GALNT1 B4GALT3 B4GALT4 B4GALT6 B4GALT7 B9D1 BACC1 BACE1 BACE2 BACH2 BAD BAG1 BAG2 BAG3 BAHD1 BAIAP2L1 BAK1 BAMBI BANF1 BANK1 BANP
BAP1 BARX2 BASP1 BATF2 BATF3 BAZ1A BAZ1B BAZ2A BBIP1 BBOX1 BBS1 BBS10 BBS12 BBS4 BBS5 BCAM BCAP29 BCAP31 BCAR3 BCAS4 BCAT1 BCAT2 BCDIN3D BCL11A BCL11B
BCL2 BCL2L1 BCL2L10 BCL2L11 BCL2L12 BCL2L13 BCL6B BCL7A BCL7C BCLAF1 BCO2 BCOR BCR BCRP2 BCS1L BDH2 BDNF BDNF-AS BDP1 BECN1 BEND3 BEND6 BEST4 BEX1 BEX5
BGN BHLHE40 BHLHE41 BHMT BICD1 BICD2 BICDL1 BICDL2 BICDL3P BIK BIN1 BIRC2 BIRC3 BIRC7 BIVM BLID BLM BLOC1S1 BLOC1S1-RDH5 BLOC1S2 BLOC1S3 BLOC1S5 BLOC1S5-TXNDC5 BLVRB BMF
BMP1 BMP2 BMP4 BMP6 BMPER BMPR1A BMPR1B BNC2 BNIP1 BNIP2 BNIP3 BNIP3L BOC BOD1 BOD1L1 BOLA3 BOLA3-DT BOLL BPGM BPI BPIFA2 BPNT1 BPTF BRAF BRAP
BRAT1 BRCA1 BRD4 BRD7 BRD8 BRF2 BRI3BP BRINP3 BRIX1 BRK1 BRPF1 BRPF3 BRSK2 BRWD1 BRWD1-AS1 BRWD3 BSND BTBD1 BTBD17 BTBD18 BTBD19 BTBD7 BTC BTD BTF3
BTG1 BTG2 BTN2A1 BTN2A2 BTN2A3P BTRC BUB1 BUB3 BYSL BZW1 C11orf24 C11orf58 C11orf71 C11orf86 C12orf42 C12orf56 C12orf57 C12orf71 C14orf119 C14orf132 C15orf40 C16orf86 C16orf95 C17orf100 C17orf75
C18orf54 C19orf12 C19orf25 C1GALT1 C1GALT1C1 C1orf115 C1orf174 C1orf210 C1orf220 C1orf35 C1orf50 C1orf52 C1orf54 C1orf56 C1QB C1QBP C1QC C1QL1 C1QL3 C1QL4 C1QTNF1 C1R C1RL C1RL-AS1 C1S
C20orf141 C20orf203 C20orf96 C21orf58 C2CD2 C2CD3 C2CD4A C2CD4B C2CD5 C2orf42 C2orf81 C3orf18 C3orf36 C3orf49 C3orf52 C4orf46 C4orf51 C5orf15 C5orf22 C5orf34 C6orf120 C6orf132 C6orf141 C6orf89 C7orf57
C8G C8orf34 C8orf58 C8orf76 C9orf163 C9orf40 C9orf50 C9orf78 CA1 CA11 CA13 CA14 CA2 CA3 CA5B CAAP1 CAB39 CAB39L CABCOCO1 CABLES2 CABP1 CACHD1 CACNA1B CACNA1D CACNA1S
CACNA2D1 CACNB3 CACNG7 CACYBP CAD CADM1 CADM2 CADPS CADPS2 CAGE1 CALB1 CALB2 CALCB CALM2 CALR CAMK1D CAMK2A CAMK2B CAMK2D CAMK4 CAMKK2 CAMKMT CAMLG CAMSAP3 CAMTA1
CAMTA2 CAND1 CAP1 CAPG CAPN1 CAPN10 CAPN5 CAPN7 CAPNS1 CAPRIN2 CAPSL CAPZA2 CARD8 CARD9 CARINH CARM1 CARNMT1 CARS1 CARTPT CASC2 CASD1 CASK CASKIN1 CASKIN2 CASP10
CASP2 CASP3 CASP6 CASP7 CASP8 CASP9 CATIP CATSPER4 CATSPERD CATSPERE CATSPERG CATSPERT CAV1 CBFB CBL CBLC CBLL1 CBLN2 CBR4 CBX2 CBX4 CBX6 CBX8 CBY3 CC2D1B
CC2D2B CCBE1 CCDC107 CCDC110 CCDC117 CCDC124 CCDC127 CCDC136 CCDC138 CCDC142 CCDC144A CCDC144BP CCDC144CP CCDC144NL CCDC148 CCDC149 CCDC150 CCDC163 CCDC171 CCDC175 CCDC178 CCDC18 CCDC180 CCDC184 CCDC24
CCDC28B CCDC30 CCDC38 CCDC39 CCDC40 CCDC42 CCDC43 CCDC47 CCDC59 CCDC6 CCDC63 CCDC66 CCDC69 CCDC7 CCDC71L CCDC73 CCDC77 CCDC8 CCDC80 CCDC83 CCDC85A CCDC85B CCDC87 CCDC88A CCDC88B
CCDC88C CCDC90B CCDC92 CCDC93 CCDC97 CCDC9B CCER1 CCKBR CCL1 CCL16 CCL20 CCL27 CCL8 CCN1 CCN2 CCNA2 CCNB2 CCND1 CCNDBP1 CCNE2 CCNF CCNG2 CCNI2 CCNK CCNL1
CCNL2 CCNT1 CCNT2 CCP110 CCPG1 CCR1 CCR10 CCR5 CCS CCT2 CCT3 CCT6A3P CCT7 CCZ1 CCZ1B CD14 CD160 CD164 CD177 CD209 CD22 CD274 CD276 CD2AP CD300A
CD300LB CD300LG CD320 CD38 CD55 CD58 CD59 CD6 CD63 CD72 CD80 CD81 CD82 CD83 CD8A CD9 CDADC1 CDAN1 CDC14A CDC20 CDC20B CDC25B CDC26 CDC27 CDC34
CDC37 CDC37L1 CDC40 CDC42BPA CDC42BPB CDC42BPG CDC42EP1 CDC42EP2 CDC42EP4 CDC42SE1 CDC42SE2 CDC7 CDC73 CDCA3 CDCA4 CDCA7 CDCA7L CDCA8 CDCP1 CDH1 CDH10 CDH11 CDH12 CDH13 CDH2
CDH22 CDH23 CDH24 CDH4 CDH9 CDIN1 CDIPT CDK13 CDK14 CDK17 CDK18 CDK20 CDK2AP1 CDK3 CDK5RAP1 CDK5RAP3 CDK8 CDK9 CDKL4 CDKN1C CDKN2A CDKN2A-AS1 CDKN2AIP CDKN2B CDKN2B-AS1
CDKN2C CDKN3 CDON CDR2L CDRT15P3 CDRT7 CDS2 CDV3 CDX1 CDYL2 CEACAM1 CEACAM3 CEACAM5 CEACAM6 CEACAM8 CEBPA CEBPB CEBPD CEBPE CEBPG CECR3 CEL CELF1 CELF2 CELF3
CELF5 CELSR1 CELSR2 CELSR3 CEMIP CEMP1 CENATAC CENPA CENPB CENPF CENPH CENPL CENPM CENPN CENPO CENPS CENPS-CORT CEP104 CEP120 CEP126 CEP135 CEP152 CEP162 CEP192 CEP350
CEP57 CEP57L1 CEP70 CEP76 CEP85 CEP95 CERCAM CERK CERS1 CERS5 CES3 CES4A CETN4P CFAP184 CFAP20 CFAP206 CFAP210 CFAP276 CFAP299 CFAP410 CFAP418 CFAP52 CFAP58 CFAP68 CFAP69
CFAP70 CFAP73 CFAP77 CFAP90 CFAP95 CFAP97 CFAP97D1 CFD CFL1 CFL1P1 CFLAR CFLAR-AS1 CFP CFTR CGB1 CGB2 CGB7 CGN CGNL1 CGRRF1 CHAC2 CHAF1A CHAMP1 CHCHD10 CHCHD2
CHCHD4 CHCHD5 CHCHD6 CHCT1 CHD1L CHD2 CHD3 CHD4 CHD5 CHD6 CHD9 CHDH CHEK1 CHEK2 CHGB CHLSN CHMP1B CHMP4A CHMP4C CHMP5 CHN1 CHP1 CHPF CHPT1 CHRAC1
CHRM1 CHRNA1 CHRNA3 CHRNA5 CHRNA7 CHRNB1 CHRNB4 CHRND CHRNE CHST11 CHST12 CHST13 CHST14 CHST15 CHST2 CHST7 CHSY1 CHSY3 CHUK CIAO1 CIART CIB1 CIB2 CIC CIDEB
CIITA CILP CIMIP2C CIMIP5 CIRBP CIRBP-AS1 CIROZ CIRSR CISD1 CISD3 CISH CITED2 CITED4 CIZ1 CKB CKLF CKLF-CMTM1 CKS1B CLASP2 CLCF1 CLCN2 CLCN3 CLDN1 CLDN11 CLDN2
CLDN23 CLDN4 CLDN6 CLDN9 CLEC11A CLEC12B CLEC14A CLEC16A CLGN CLIC3 CLIC4 CLIC6 CLIP1 CLLU1 CLN3 CLOCK CLPB CLSPN CLSTN1 CLSTN2 CLSTN3 CLTA CLTB CLU CLUHP3
CLUL1 CLXN CLYBL CMC2 CMIP CMKLR1 CMPK1 CMPK2 CMSS1 CMTM2 CMTM3 CMTM4 CMTM6 CMTM8 CNBP CNDP2 CNEP1R1 CNIH1 CNKSR2 CNKSR3 CNN3 CNNM1 CNNM2 CNNM3 CNNM4
CNOT10 CNOT11 CNOT3 CNOT4 CNOT6L CNOT8 CNPPD1 CNPY1 CNPY3 CNST CNTD1 CNTFR CNTN4 CNTN5 CNTNAP1 CNTROB COA1 COA3 COBL COBLL1 COCH COG1 COG2 COG3 COG6
COG8 COIL COL11A1 COL12A1 COL13A1 COL14A1 COL16A1 COL18A1-AS1 COL19A1 COL1A1 COL1A2 COL20A1 COL21A1 COL22A1 COL23A1 COL26A1 COL27A1 COL2A1 COL4A1 COL4A2 COL5A1 COL5A2 COL6A4P1 COL8A1 COL8A2
COL9A2 COLCA1 COMMD2 COMMD6 COMMD7 COMMD8 COMTD1 COPA COPB2 COPE COPS4 COPS5 COPS7B COPS8 COPZ1 COPZ2 COQ10A COQ10B COQ2 COQ5 COQ6 CORIN CORO1C CORO2A CORO2B
CORO7 CORO7-PAM16 COX11 COX14 COX15 COX20 COX4I1 COX6A1 COX6C COX7A2L COX7B COX8A COXFA4L3 CPA1 CPE CPEB1 CPEB2 CPEB3 CPED1 CPLANE1 CPN2 CPNE1 CPNE2 CPNE3 CPNE4
CPNE5 CPNE7 CPNE8 CPS1-IT1 CPSF1 CPSF3 CPSF7 CPT1B CPT1C CPVL CPZ CR2 CRABP2 CRACR2A CRADD CRB2 CRBN CRCP CREB1 CREB3 CREB3L1 CREB3L2 CREB3L4 CREB5 CREBBP
CREBRF CREBZF CREG2 CRELD1 CREM CRH CRIM1 CRIP1 CRIP3 CRIPT CRISPLD1 CRK CRKL CRLF3 CRMA CRNDE CRTAM CRY1 CRY2 CRYAA CRYBB2P1 CRYBG1 CRYM CRYZ CSDC2
CSDE1 CSF1R CSF3 CSGALNACT2 CSHL1 CSK CSMD3 CSNK1A1 CSNK1G1 CSNK2A2 CSPP1 CSRNP1 CSRNP3 CSRP2 CST9 CSTF2 CSTF3 CT45A6 CT62 CTBP2 CTCF CTCFL CTDNEP1 CTDSPL2 CTH
CTHRC1 CTIF CTNNA1 CTNNA2 CTNNA3 CTNND1 CTNND2 CTPS1 CTPS2 CTR9 CTRL CTSA CTSB CTSF CTSL CTSO CTTNBP2 CTTNBP2NL CTXN1 CUL4A CUL5 CUL7 CUTA CUTC CUX1
CUX2 CWC27 CWF19L2 CX3CL1 CXADR CXCL1 CXCL12 CXCL2 CXCL3 CXCL5 CXCR4 CXCR5 CXorf38 CXorf58 CXorf66 CXXC1 CXXC5 CYB561 CYB561D1 CYB561D2 CYB5A CYB5D1 CYB5R1 CYB5R4 CYBRD1
CYC1 CYFIP2 CYP11A1 CYP1B1 CYP20A1 CYP24A1 CYP26A1 CYP26C1 CYP27B1 CYP2R1 CYP3A7 CYP46A1 CYP4V2 CYP51A1 CYP7B1 CYREN CYS1 CYSTM1 CYTH3 CYTL1 D2HGDH DAAM1 DAAM2 DAB1 DAB2
DAB2IP DACT1 DACT3 DAD1 DAGLA DALRD3 DAPK1 DAPK2 DAPK3 DARS2 DAZAP1 DAZAP2 DBIL5P DBNDD1 DBP DCAF12 DCAF13 DCAF15 DCAF17 DCAF5 DCAF6 DCC DCLK2 DCLK3 DCLRE1B
DCLRE1C DCP1B DCTD DCTN1 DCTN2 DCTN6 DCTPP1 DCUN1D2 DCUN1D4 DCXR DDAH1 DDAH2 DDHD1 DDHD2 DDIAS DDIT3 DDIT4 DDN DDOST DDR2 DDX1 DDX10 DDX11 DDX18 DDX20
DDX21 DDX23 DDX31 DDX3X DDX41 DDX42 DDX46 DDX47 DDX49 DDX5 DDX50 DDX52 DDX55 DDX6 DDX60 DEAF1 DECR1 DECR2 DEDD DEF6 DEF8 DEFB121 DEFB132 DEK DEMA1
DENND1C DENND2C DENND3 DENND4B DENND6B DENR DEPDC1 DEPDC1B DEPDC5 DEPP1 DEPTOR DES DESI1 DESI2 DET1 DEXI DFFB DGAT1 DGAT2 DGCR5 DGCR6 DGKA DGKD DGKE DGKH
DHFR DHPS DHRS12 DHRS13 DHRS3 DHRS4 DHRS4-AS1 DHRS4L1 DHRS7 DHRS7B DHTKD1 DHX29 DHX34 DHX35 DHX36 DHX8 DIAPH1 DIP2B DIPK2A DIRAS1 DIRAS2 DIRAS3 DIRC3 DIS3 DKK1
DKK2 DKKL1 DLAT DLC1 DLEC1 DLEU1 DLG4 DLG5 DLGAP1 DLK2 DLL3 DLL4 DLST DLX1 DLX2 DLX3 DMAC2 DMAC2L DMBX1 DMC1 DMKN DMPK DMRT1 DMRT2 DMRTA1
DMTN DMXL2 DNAAF1 DNAAF2 DNAAF3 DNAAF9 DNAH10 DNAH11 DNAH7 DNAI7 DNAJA4 DNAJB1 DNAJB2 DNAJB8-AS1 DNAJC11 DNAJC15 DNAJC16 DNAJC17 DNAJC22 DNAJC6 DNAJC7 DNAJC9 DNAJC9-AS1 DNASE1 DNER
DNLZ DNM1 DNM1L DNM2 DNMBP DNMT3A DNPEP DNPH1 DOC2GP DOCK3 DOCK4 DOCK5 DOCK6 DOCK8 DOCK8-AS1 DOCK9 DOK2 DOP1A DPAGT1 DPEP3 DPF2 DPF3 DPH1 DPH2 DPH6
DPH7 DPP3 DPP8 DPP9 DPY19L1 DPY19L2P3 DPY30 DPYS DPYSL3 DPYSL5 DRAM1 DRC1 DRC12 DRC2 DRC8 DRD1 DRD3 DRD4 DROSHA DSC2 DSC3 DSE DSEL DSN1 DSTN
DSTYK DTD1 DTD2 DTHD1 DTL DTWD1 DTWD2 DTX2 DTX4 DUSP1 DUSP10 DUSP11 DUSP12 DUSP13B DUSP14 DUSP16 DUSP18 DUSP2 DUSP22 DUSP23 DUSP28 DUSP3 DUSP4 DUSP5 DUSP7
DUT DVL1 DYDC1 DYDC2 DYNC1I1 DYNC1LI2 DYNC2H1 DYNLL1 DYNLL2 DYRK2 DYRK3 DYSF DZIP1L DZIP3 E2F1 E2F3 E2F5 E4F1 EAF1 EAPP EARS2 EBF2 ECD ECE2 ECEL1P2
ECHDC2 ECI1 ECSIT ECT2L EDAR EDEM2 EDIL3 EDN1 EDN2 EEF1A1 EEF1A2 EEF1D EEF2 EEF2K EEPD1 EFCAB10 EFCAB11 EFCAB12 EFCAB13 EFEMP2 EFHD1 EFNA1 EFNA4 EFNB1 EFNB2
EFR3B EGFEM1P EGFLAM EGLN2 EGOT EGR1 EGR2 EGR3 EGR4 EHBP1L1 EHD1 EHD2 EHD3 EHD4 EI24 EID2 EID2B EIF1 EIF1AD EIF1AX EIF1B EIF2B2 EIF2B4 EIF2B5 EIF2D
EIF2S1 EIF2S2 EIF2S3 EIF3F EIF3G EIF3J EIF4E EIF4E2 EIF4EBP1 EIF4EBP3 EIF4ENIF1 EIF4G2 EIF4H EIF5 EIF5B ELAVL2 ELAVL3 ELAVL4 ELF3 ELF4 ELF5 ELFN1 ELFN2 ELK4 ELL
ELL2 ELL3 ELMO1 ELMO2 ELMO3 ELMOD2 ELN ELOF1 ELOVL1 ELOVL2 ELOVL4 ELOVL7 ELP3 ELP5 ELP6 EMB EMC8 EMC9 EMD EME2 EMID1 EML3 EML5 EML6 EMP2
EMSY ENC1 ENDOD1 ENDOG ENKD1 ENO1 ENO1-AS1 ENOPH1 ENOSF1 ENOX1 ENPP1 ENPP4 ENTPD2 ENTPD4 ENTPD6 EOGT EOLA2 EOMES EP300 EP400 EPAS1 EPB41L4A EPB41L4A-AS1 EPB41L4B EPB42
EPC1 EPC2 EPCIP-AS1 EPDR1 EPGN EPHA1 EPHA2 EPHA4 EPHA5 EPHA6 EPHA7 EPHB1 EPHB2 EPHB3 EPHB4 EPHB6 EPHX1 EPHX3 EPHX4 EPM2A EPM2AIP1 EPN3 EPO EPOR EPPIN
EPPIN-WFDC6 EPRS1 EPS8L2 ERAL1 ERAP1 ERBB3 ERBB4 ERBIN ERC1 ERC2 ERCC4 ERCC5 ERCC6 ERI2 ERICH1 ERICH5 ERLEC1 ERLIN1 ERLIN2 ERMARD ERMN ERMP1 ERN1 ERP27 ERP29
ERVFRD-1 ESAM ESCO1 ESD ESPL1 ESPN ESR2 ESRP1 ESRP2 ESRRA ESS2 ESX1 ESYT1 ESYT2 ETFB ETFDH ETNPPL ETS2 ETV1 ETV6 ETV7 EVA1C EVC EVC2 EVI5L
EVPLL EWSAT1 EXD1 EXD3 EXO1 EXOC2 EXOC5 EXOC7 EXOC8 EXOG EXOSC1 EXOSC2 EXOSC3 EXOSC4 EXOSC6 EXOSC8 EXPH5 EXT2 EXTL3 EYA1 EYA3 EYA4 EZH1 F10 F11R
F13B F2R F2RL1 F3 F5 FA2H FAAP100 FABP3 FABP5 FABP6 FAM194C FAM241A FAM241B FIMP1 FMC1 FSAF1 FYB2 GON7 GPAT4 GRK2 HDHD5 HOATZ HROB IFT38 INAVA
INTS15 KCNJ5-AS1 KNL1 LIAT1 LINC01621 LINC02210 LINC02716 LINC02870 LINC02872 LINC02875 LINC02902 LINC02908 LINC02913 LINC03040 LINC03042 LTAP1 MACIR MAIP1 MEIOC MIDEAS MIR1915HG MIR646HG MISO1 MIX23 MOSMO
MTNAP1 MTRES1 MTRFR MUCL3 MYG1 MYRF-AS1 NAXD NCBP3 NKAPD1 NOCT ODAD1 ODAD3 ODR4 PCOTH PGCKA1 PIERCE1 PKD1L1-AS1 POLR1G POPDC1 POPDC1-AS1 POU2AF3 PRMT2IP RAB5IF RBIS REX1BD
RIGI RMC1 RRM2 S1PR3 SAXO5 SGF29 SLIRP-OT1 SMIM29 SNHG32 SOFU1 SPACDR SPMIP4 SPOUT1 SPRING1 STMP1 STUM TEDC1 TEX55 TLE5 TMEM121B TMEM266 TMEM267 TRAPPC14 TRIR TRMO
TSPOAP1 UQCC4 UQCC6 UTP25 VMA22 VPS35L VSIR WHRN XTBD1 YJU2 YWHAH-AS1 ZFTA ZFTRAF1 ZNF22-AS1
